Organism: Homo sapiens
Source: DISEASES (Jensen lab), knowledge channel; confidence from 1 to 5

Genes annotated directly: confidence 4, UniProtKB-KW (30):
GSS, GCLC, RPL35, SLC19A1, KCNN4, RPL18, ATP11C, SLC2A1, LPIN2, HK1, AMMECR1, RHAG, PIEZO1, AK1, GSR, PGK1, HEATR3, ALDOA, RPS15A, G6PD, ADA, TPI1, KCNE5, BPGM, EPB41,
CPOX, CD59, ACSL4, VPS4A, GPI

Genes annotated directly: confidence 5, MedlinePlus | confidence 4, UniProtKB-KW (53):
ANK1, BRCA1, BRCA2, BRIP1, CDAN1, CDIN1, EPB42, ERCC4, FANCA, FANCB, FANCC, FANCD2, FANCE, FANCF, FANCG, FANCI, FANCL, GATA1, HBA1, HBA2, HBB, KIF23, KLF1, MAD2L2, PALB2,
PKLR, RACGAP1, RAD51, RAD51C, RFWD3, RPL11, RPL15, RPL26, RPL27, RPL35A, RPL5, RPS10, RPS17, RPS19, RPS24, RPS26, RPS27, RPS28, RPS29, RPS7, SEC23B, SLC4A1, SLX4, SPTA1, SPTB,
TSR2, UBE2T, XRCC2

Genes annotated directly: confidence 5, MedlinePlus (19):
- VWF (von Willebrand factor)
- RPS15 (ribosomal protein S15)
- ABCB7 (ATP binding cassette subfamily B member 7)
- AMN (amnion associated transmembrane protein)
- FANCM (FA complementation group M)
- F10 (coagulation factor X)
- CUBN (cubilin)
- FAAP100 (FA core complex associated protein 100)
- F11 (coagulation factor XI)
- RPL36 (ribosomal protein L36)
- F13A1 (coagulation factor XIII A chain)
- F7 (coagulation factor VII)
- RPS27A (ribosomal protein S27a)
- RPL31 (ribosomal protein L31)
- ATRX (ATRX chromatin remodeler)
- F13B (coagulation factor XIII B chain)
- F5 (coagulation factor V)
- ALAS2 (5'-aminolevulinate synthase 2)
- TRNT1 (tRNA nucleotidyl transferase 1)

Term: ICD10:D6
